# Astrocyte, Hypothalamus

Organism: Mus musculus
Source: CellMarker 2.0
Tissue: Hypothalamus
Condition: normal

Marker genes (4):
- Agt (angiotensinogen): experiment (PMID 32868762)
- Aldh1l1 (aldehyde dehydrogenase 1 family, member L1): experiment (PMID 31535083)
- Aqp4 (aquaporin 4): experiment (PMID 33685491)
- Rgcc (regulator of cell cycle): experiment (PMID 32868762)

Cell Ontology: CL:0000127
Papers: Genomic and epigenomic mapping of leptin-responsive neuronal populations involved in body weight regulation. Nature metabolism 2019 (PMID 31535083) | The cellular and molecular landscape of hypothalamic patterning and differentiation from embryonic to late postnatal development. Nature communications 2020 (PMID 32868762) | Giotto: a toolbox for integrative analysis and visualization of spatial expression data. Genome biology 2021 (PMID 33685491)
